Transcription factor: EN2 (engrailed homeobox 2)
Species: Homo sapiens
Database: ChEA3 tissue library, osteoblast
Content: genes co-expressed with the factor in samples of this tissue

Co-expressed genes (300):
MYBPC1, MYL11, UTS2R, CHRND, KCNH2, SMYD1, DUSP13B, NOP56P2, ADGRA1, MYH7, MYO18B, AC006022.4, AF238380.8, FAM166AP1, FGF4, FIGLA, IL6RP1, MS4A13, OR7E83P, RP11-230C9.1, RP5-1100H13.3, RP5-831C21.1, SPIC, TRIM49D1, YY1P1,
RP11-320N7.1, BEND4, GPR179, TNNI1, KCNQ2, XAGE1A, OR10R3P, MYMK, PAX7, TAC3, ELAVL2, VGLL2, DUSP9, C6orf15, SOX8, NKX2-1, MYF5, NPY5R, AVPR2, GATA5, F13A1, MYOD1, CHRNA1, SHD, CYP4F32P,
LA16C-349E11.1, RP11-408E5.4, AC006548.26, AC073464.11, AP000362.1, CASP1P1, CH17-60O17.1, CH17-60O17.4, CTD-2272G21.1, CTD-2526L21.2, CTD-2587H24.4, CTD-2651B20.2, DUX4L10, DUX4L11, DUX4L14, DUX4L15, ENSAP3, FAM8A3P, FGFR1OP2P1, GKN3P, HBZ, HMGB1P29, IGHV3-79, IGLV3-29, IGLV7-46,
KRTAP8-2P, MAGEB2, MGAT2P1, MRPL50P1, MTCO2P4, MYCLP2, NCOR1P3, OR8S21P, PPP1R26P3, PPP1R2P5, RP1-66C13.4, RP11-1149M3.2, RP11-130N24.2, RP11-16F15.4, RP11-179A10.3, RP11-197B12.1, RP11-294C11.11, RP11-300I6.5, RP11-366M4.14, RP11-432M8.19, RP11-544M22.3, RP11-636N17.1, RP11-983G14.2, RP4-607J2.1, RPP40P2,
SSR1P2, TRBV12-2, TRIM43CP, TRIM51BP, UGT1A5, UNCX, USP17L12, USP17L21, VDAC1P12, VN1R91P, GAGE12C, GAGE12D, RPL7P3, IGHV3-42, RP11-294C11.3, MSTN, IRS4, TNNT2, RP6-24A23.6, BPIFA1, MEPE, L1CAM, MNX1, RP1-302G2.5, CKM,
FNDC5, ALPK3, MYOG, RAPSN, LBX1, WT1, MYL1, FOXD3, SAGE1, ACTC1, HOXB8, MMP9, GABRA3, CAV3, OR2W3, NCAPGP2, PRRT4, EPHA7, UTF1, MYL2, BECN2, DUX4L13, GH2, IGHVII-65-1, GATA4,
HOXB6, WNT3A, POU4F1, NGFR, CIR1P2, PRAME, CDH15, FLT4, ASB5, KLHL41, PAGE2, LHX6, HOXB5, SFRP5, NRAP, NKX2-4, CDX2, MEGF10, ACTA1, MAGEB6, FITM1, HOXB9, MAGEA2, SBK2, GATM,
CT45A10, MYBPH, HS3ST5, TNFRSF13C, NNAT, GZMB, SGCA, KLHL40, HMX1, BMP7, CAMKV, SOX21, HOXB3, RP11-775A1.2, RP11-723C11.2, RBFOX1, CBFA2T3, HOOK1, TNNC1, MB, AMH, KLK8, ELMOD1, XIRP2, PITX3,
TRIM58, MAPK15, JPH1, CA2, SP9, NES, ARHGAP4, ARPP21, PRR35, TCF15, GALNT13, MAGEA1, MYO3A, DLL1, VASH2, TP73, RASGRF1, FGFR4, CHRNG, MGAT5B, CHRNA4, IGFBPL1, CHRNB1, PAGE5, GABRQ,
FRMPD1, FXYD6, MUSK, LAD1, PRDM13, MYF6, LIN28B, TNNT3, SLC35F1, PRF1, OLIG2, MAGEA4, QRFPR, HOXB7, XIRP1, SFTA3, NKX3-2, AC079987.2, RP13-26D14.2, TRGV2, LHX1, FAM163B, MATK, WNK2, NKAIN4,
GPC2, ACTB, ACTN2, RP11-551L14.8, MPO, CTD-2195M15.1, IGLV11-55, SLAIN1, LTK, RP1-85D24.1, LMOD2, OR2T8, ILF3, SMPX, AC144838.2, OR4K3, OR5D3, RP11-261B23.2, RP11-361M10.4, TRIM53BP, LRRC17, RP5-862P8.2, EPHA8, RP11-415I12.2, PRPH,
TIE1, SLITRK5, HAND1, TBX20, PDX1, LYPD6, RYR1, COX6A2, MYCL, TMEM229A, FXYD6-FXYD2, YBX2, INSM1, NKX1-2, KCNJ4, FOLR1, ARHGAP40, DMP1, BSN, SCGB1C1, TRDV2, IGKV1OR-2, PLPPR3, DOK7, CRPP1
